Tyrosine metabolism
Homo sapiens, EHMN, ConsensusPathDB

Genes (108):
- CYP2A7 (cytochrome P450 family 2 subfamily A member 7)
- CYP2E1 (cytochrome P450 family 2 subfamily E member 1)
- UGT1A3 (UDP glucuronosyltransferase family 1 member A3)
- SLC5A5 (solute carrier family 5 member 5)
- CYP2A13 (cytochrome P450 family 2 subfamily A member 13)
- SLCO1C1 (solute carrier organic anion transporter family member 1C1)
- SULT4A1 (sulfotransferase family 4A member 1)
- CYP2C8 (cytochrome P450 family 2 subfamily C member 8)
- SLC18A1 (solute carrier family 18 member A1)
- GOT2 (glutamic-oxaloacetic transaminase 2)
- MIF (macrophage migration inhibitory factor)
- CYP2C9 (cytochrome P450 family 2 subfamily C member 9)
- SLC22A3 (solute carrier family 22 member 3)
- SLC16A2 (solute carrier family 16 member 2)
- UGT2B11 (UDP glucuronosyltransferase family 2 member B11)
- CYP4B1 (cytochrome P450 family 4 subfamily B member 1)
- AOC1 (amine oxidase copper containing 1)
- UGT1A9 (UDP glucuronosyltransferase family 1 member A9)
- CYP3A43 (cytochrome P450 family 3 subfamily A member 43)
- AKT1S1 (AKT1 substrate 1)
- CYP3A7 (cytochrome P450 family 3 subfamily A member 7)
- MAOA (monoamine oxidase A)
- ALDH9A1 (aldehyde dehydrogenase 9 family member A1)
- IL4I1 (interleukin 4 induced 1)
- CYP3A7-CYP3A51P (CYP3A7-CYP3A51P readthrough)
- COPB1 (coat protein complex I subunit beta 1)
- COPG2 (coat protein complex I subunit gamma 2)
- UGT1A5 (UDP glucuronosyltransferase family 1 member A5)
- CYP1B1 (cytochrome P450 family 1 subfamily B member 1)
- SLC6A2 (solute carrier family 6 member 2)
- EHHADH (enoyl-CoA hydratase and 3-hydroxyacyl CoA dehydrogenase)
- SLC22A2 (solute carrier family 22 member 2)
- ALDH3A2 (aldehyde dehydrogenase 3 family member A2)
- ACOX3 (acyl-CoA oxidase 3, pristanoyl)
- CYP1A1 (cytochrome P450 family 1 subfamily A member 1)
- DCT (dopachrome tautomerase)
- AOC3 (amine oxidase copper containing 3)
- CYP4F8 (cytochrome P450 family 4 subfamily F member 8)
- NUP62 (nucleoporin 62)
- YARS2 (tyrosyl-tRNA synthetase 2)
- UGT2B10 (UDP glucuronosyltransferase family 2 member B10)
- UGT2B28 (UDP glucuronosyltransferase family 2 member B28)
- CYP2F1 (cytochrome P450 family 2 subfamily F member 1)
- ALDH3A1 (aldehyde dehydrogenase 3 family member A1)
- HPD (4-hydroxyphenylpyruvate dioxygenase)
- UGT2B7 (UDP glucuronosyltransferase family 2 member B7)
- ACOT1 (acyl-CoA thioesterase 1)
- MPO (myeloperoxidase)
- CYP2C18 (cytochrome P450 family 2 subfamily C member 18)
- STS (steroid sulfatase)
- ARCN1 (archain 1 coat protein complex I subunit delta)
- UGT1A10 (UDP glucuronosyltransferase family 1 member A10)
- SLCO1B1 (solute carrier organic anion transporter family member 1B1)
- CYP2A6 (cytochrome P450 family 2 subfamily A member 6)
- SLC29A4 (solute carrier family 29 member 4)
- COPG1 (coat protein complex I subunit gamma 1)
- DIO3 (iodothyronine deiodinase 3)
- FARS2 (phenylalanyl-tRNA synthetase 2, mitochondrial)
- CYP2D6 (cytochrome P450 family 2 subfamily D member 6 (gene/pseudogene))
- CYP2B6 (cytochrome P450 family 2 subfamily B member 6)
- COPA (coat protein complex I subunit alpha)
- CYP1A2 (cytochrome P450 family 1 subfamily A member 2)
- PRDX6 (peroxiredoxin 6)
- SLC5A8 (solute carrier family 5 member 8)
- COPB2 (coat protein complex I subunit beta 2)
- UGT2B4 (UDP glucuronosyltransferase family 2 member B4)
- CYP19A1 (cytochrome P450 family 19 subfamily A member 1)
- MAOB (monoamine oxidase B)
- HSD17B4 (hydroxysteroid 17-beta dehydrogenase 4)
- UGT1A6 (UDP glucuronosyltransferase family 1 member A6)
- CYP3A4 (cytochrome P450 family 3 subfamily A member 4)
- ACOT8 (acyl-CoA thioesterase 8)
- AMACR (alpha-methylacyl-CoA racemase)
- SLC18A2 (solute carrier family 18 member A2)
- ACOX1 (acyl-CoA oxidase 1)
- COPE (coat protein complex I subunit epsilon)
- CYP4F11 (cytochrome P450 family 4 subfamily F member 11)
- SLC1A4 (solute carrier family 1 member 4)
- DIO1 (iodothyronine deiodinase 1)
- SLC6A3 (solute carrier family 6 member 3)
- ACOT6 (acyl-CoA thioesterase 6)
- ACAA1 (acetyl-CoA acyltransferase 1)
- SLCO4A1 (solute carrier organic anion transporter family member 4A1)
- CYP2S1 (cytochrome P450 family 2 subfamily S member 1)
- HSD17B10 (hydroxysteroid 17-beta dehydrogenase 10)
- TPO (thyroid peroxidase)
- BAAT (bile acid-CoA:amino acid N-acyltransferase)
- ACOT4 (acyl-CoA thioesterase 4)
- ACOX2 (acyl-CoA oxidase 2)
- CYP4Z1 (cytochrome P450 family 4 subfamily Z member 1)
- GSTK1 (glutathione S-transferase kappa 1)
- CYP3A5 (cytochrome P450 family 3 subfamily A member 5)
- OCA2 (OCA2 melanosomal transmembrane protein)
- UGT2B15 (UDP glucuronosyltransferase family 2 member B15)
- SLC1A5 (solute carrier family 1 member 5)
- TYR (tyrosinase)
- CYP4X1 (cytochrome P450 family 4 subfamily X member 1)
- UGT1A1 (UDP glucuronosyltransferase family 1 member A1)
- MOXD1 (monooxygenase DBH like 1)
- CYP2J2 (cytochrome P450 family 2 subfamily J member 2)
- UGT1A4 (UDP glucuronosyltransferase family 1 member A4)
- UGT1A7 (UDP glucuronosyltransferase family 1 member A7)
- UGT2B17 (UDP glucuronosyltransferase family 2 member B17)
- CYP4F12 (cytochrome P450 family 4 subfamily F member 12)
- SLCO1A2 (solute carrier organic anion transporter family member 1A2)
- SLCO1B3 (solute carrier organic anion transporter family member 1B3)
- SLC26A4 (solute carrier family 26 member 4)
- SLC16A10 (solute carrier family 16 member 10)
